Set: PMC12486367-Supplementary_Data2.pdf-185-ZNF316_ZNF316
Species: Homo sapiens
Database: Harmonizome dataset Rummagene Transcription Factor Associations 2026
Study: PMC12486367
Set type: transcription factor
Association: gene-transcription factor associations from automated text-mining of biomedical literature
Measurement: association by text-mining

Genes (60):
AFF4 AFTPH ALG12 ANAPC11 ANKRA2 ARL15 ASH2L ATOX1 CDC42SE2 CHMP2B DHRSX DYM EDEM3 ELMOD2 FAM199X GFPT1 GJA5 GNPTAB GPR52 HK2 IFI27 IRF9 ITGA2 KIF22 KLHL27
KLHL7 LAMA4 LDHD MBIP MCOLN3 MOSPD3 NDUFA11 NDUFB11 NDUFB6 NDUFS1 OPA1 PHC2 POLR2L POMGNT1 PPRC1 PRKG1 PRKRA QRICH1 RAB29 RBM33 RIC3 RNF8 SDHA SIAE SLC1A4
SLC35A2 SLC35A4 SLC60A2 SOS1 STMN1 SUSD6 TOP2B TTC21B UMAD1 UNKL
